TM2D2 (Homo sapiens): relations recorded in MSigDB transcription factor motif sets

TM2D2 has its expression controlled by AHR; ATF2; CEBPA; CREB1; ESRRA; LEF1; PITX2; RXRB; TCF4; VSX1.